# Leukemia

Organism: Homo sapiens
Source: miEAA, MNDR precursor

microRNAs (473):
hsa-mir-138-1, hsa-mir-3196, hsa-mir-490, hsa-mir-152, hsa-mir-3151, hsa-mir-105-1, hsa-mir-95, hsa-mir-486-1, hsa-mir-19b-2, hsa-mir-495, hsa-mir-513c, hsa-mir-1245b, hsa-mir-3179-3, hsa-mir-135a-2, hsa-mir-362, hsa-mir-330, hsa-mir-92a-2, hsa-mir-1179, hsa-mir-450a-1, hsa-mir-589, hsa-mir-509-2, hsa-mir-1302-8, hsa-mir-1972-1, hsa-mir-767, hsa-mir-125b-1,
hsa-mir-199b, hsa-mir-1302-1, hsa-mir-506, hsa-mir-519a-2, hsa-mir-19a, hsa-mir-26a-1, hsa-mir-718, hsa-mir-215, hsa-mir-376c, hsa-let-7d, hsa-mir-107, hsa-mir-320d-2, hsa-mir-1233-1, hsa-mir-497, hsa-mir-1202, hsa-mir-1296, hsa-mir-409, hsa-mir-146a, hsa-mir-548a-2, hsa-mir-376b, hsa-mir-489, hsa-mir-299, hsa-mir-154, hsa-mir-3130-2, hsa-mir-92a-1,
hsa-mir-200c, hsa-mir-502, hsa-mir-378e, hsa-mir-7-3, hsa-mir-668, hsa-mir-550b-1, hsa-mir-128-2, hsa-let-7a-2, hsa-mir-138-2, hsa-mir-363, hsa-mir-516b-1, hsa-mir-370, hsa-mir-663a, hsa-mir-874, hsa-mir-487a, hsa-mir-302a, hsa-mir-30d, hsa-mir-517a, hsa-mir-144, hsa-mir-374b, hsa-mir-378c, hsa-mir-545, hsa-mir-181a-1, hsa-mir-487b, hsa-mir-195,
hsa-mir-126, hsa-mir-320c-1, hsa-mir-34a, hsa-mir-145, hsa-mir-197, hsa-mir-203a, hsa-mir-410, hsa-mir-642b, hsa-mir-526a-1, hsa-mir-625, hsa-mir-20a, hsa-mir-517c, hsa-mir-519d, hsa-mir-4306, hsa-mir-369, hsa-mir-130a, hsa-mir-139, hsa-mir-103a-1, hsa-mir-582, hsa-mir-2861, hsa-mir-941-1, hsa-mir-106a, hsa-mir-509-1, hsa-mir-183, hsa-mir-423,
hsa-mir-331, hsa-mir-124-3, hsa-mir-367, hsa-mir-100, hsa-mir-1273c, hsa-mir-208a, hsa-mir-577, hsa-mir-222, hsa-mir-520f, hsa-let-7f-1, hsa-mir-598, hsa-mir-32, hsa-let-7i, hsa-mir-383, hsa-mir-519b, hsa-mir-485, hsa-mir-24-1, hsa-mir-548a-3, hsa-mir-1469, hsa-mir-1285-1, hsa-mir-9-1, hsa-mir-377, hsa-mir-196b, hsa-mir-149, hsa-mir-624,
hsa-mir-153-1, hsa-mir-660, hsa-mir-526a-2, hsa-mir-361, hsa-mir-337, hsa-mir-3179-2, hsa-mir-424, hsa-mir-193a, hsa-mir-98, hsa-mir-192, hsa-mir-628, hsa-mir-520d, hsa-mir-1302-4, hsa-mir-769, hsa-mir-515-1, hsa-mir-129-1, hsa-let-7g, hsa-mir-127, hsa-mir-141, hsa-mir-1260a, hsa-mir-181b-2, hsa-mir-223, hsa-mir-567, hsa-mir-548b, hsa-mir-218-1,
hsa-mir-373, hsa-mir-31, hsa-mir-526b, hsa-mir-494, hsa-mir-1224, hsa-mir-212, hsa-mir-365a, hsa-mir-1299, hsa-mir-2110, hsa-mir-638, hsa-mir-142, hsa-mir-30c-1, hsa-mir-711, hsa-mir-376a-2, hsa-mir-99a, hsa-mir-96, hsa-mir-664a, hsa-mir-29c, hsa-mir-372, hsa-mir-378a, hsa-mir-1181, hsa-mir-374a, hsa-mir-27a, hsa-mir-519c, hsa-mir-519e,
hsa-mir-224, hsa-mir-199a-1, hsa-let-7e, hsa-mir-182, hsa-mir-130b, hsa-mir-200a, hsa-mir-10a, hsa-mir-18b, hsa-mir-1302-6, hsa-mir-593, hsa-mir-3179-1, hsa-mir-379, hsa-mir-532, hsa-mir-148a, hsa-mir-493, hsa-mir-520a, hsa-mir-1302-3, hsa-mir-34c, hsa-mir-190a, hsa-mir-941-4, hsa-mir-501, hsa-mir-146b, hsa-mir-193b, hsa-mir-133a-2, hsa-mir-148b,
hsa-mir-450a-2, hsa-mir-552, hsa-let-7c, hsa-mir-378h, hsa-mir-21, hsa-mir-196a-1, hsa-mir-569, hsa-mir-1246, hsa-mir-93, hsa-mir-181b-1, hsa-mir-323a, hsa-mir-301b, hsa-mir-499a, hsa-mir-1286, hsa-mir-671, hsa-mir-378g, hsa-mir-320b-2, hsa-mir-488, hsa-mir-194-2, hsa-mir-548d-1, hsa-mir-513a-1, hsa-mir-520c, hsa-mir-218-2, hsa-mir-378b, hsa-mir-23a,
hsa-mir-550a-1, hsa-mir-642a, hsa-mir-28, hsa-mir-627, hsa-mir-941-3, hsa-mir-1302-5, hsa-mir-1-2, hsa-mir-1322, hsa-mir-483, hsa-mir-136, hsa-mir-17, hsa-mir-635, hsa-mir-216b, hsa-mir-329-2, hsa-mir-619, hsa-mir-1258, hsa-mir-101-1, hsa-mir-340, hsa-mir-30c-2, hsa-mir-25, hsa-mir-216a, hsa-mir-432, hsa-mir-135b, hsa-mir-524, hsa-mir-1-1,
hsa-mir-455, hsa-mir-9-3, hsa-mir-1305, hsa-mir-433, hsa-mir-217, hsa-mir-103b-2, hsa-mir-302d, hsa-mir-10b, hsa-mir-542, hsa-mir-2355, hsa-mir-1233-2, hsa-mir-16-2, hsa-mir-548a-1, hsa-mir-516a-2, hsa-mir-211, hsa-mir-509-3, hsa-mir-188, hsa-mir-1249, hsa-mir-614, hsa-mir-208b, hsa-mir-185, hsa-mir-1184-1, hsa-mir-1231, hsa-mir-615, hsa-mir-122,
hsa-mir-196a-2, hsa-mir-1287, hsa-mir-30a, hsa-mir-561, hsa-mir-1247, hsa-mir-1303, hsa-mir-29b-2, hsa-mir-24-2, hsa-mir-9-2, hsa-mir-29a, hsa-mir-519a-1, hsa-mir-512-2, hsa-mir-1234, hsa-mir-381, hsa-mir-544b, hsa-mir-1909, hsa-mir-4257, hsa-mir-200b, hsa-mir-301a, hsa-mir-33a, hsa-mir-1297, hsa-mir-550a-2, hsa-mir-514a-1, hsa-mir-378d-1, hsa-mir-744,
hsa-mir-1271, hsa-mir-3940, hsa-mir-187, hsa-mir-134, hsa-mir-23b, hsa-mir-338, hsa-mir-3130-1, hsa-mir-518f, hsa-mir-133a-1, hsa-mir-584, hsa-mir-205, hsa-mir-124-2, hsa-mir-30e, hsa-mir-26a-2, hsa-mir-574, hsa-mir-512-1, hsa-mir-548d-2, hsa-mir-302c, hsa-mir-654, hsa-mir-503, hsa-mir-320e, hsa-mir-655, hsa-mir-504, hsa-mir-378i, hsa-mir-629,
hsa-mir-942, hsa-mir-128-1, hsa-mir-101-2, hsa-mir-550a-3, hsa-mir-214, hsa-mir-153-2, hsa-mir-521-1, hsa-mir-1180, hsa-mir-1290, hsa-mir-514a-2, hsa-mir-204, hsa-mir-155, hsa-mir-210, hsa-mir-527, hsa-mir-1227, hsa-mir-33b, hsa-mir-1471, hsa-mir-1236, hsa-mir-342, hsa-mir-376a-1, hsa-mir-22, hsa-mir-151a, hsa-mir-15b, hsa-mir-125a, hsa-mir-590,
hsa-mir-570, hsa-mir-382, hsa-mir-633, hsa-mir-16-1, hsa-let-7b, hsa-mir-1228, hsa-mir-186, hsa-mir-511, hsa-mir-221, hsa-mir-296, hsa-mir-194-1, hsa-mir-1301, hsa-mir-320c-2, hsa-mir-345, hsa-mir-199a-2, hsa-mir-425, hsa-mir-320b-1, hsa-mir-181d, hsa-mir-30b, hsa-mir-513b, hsa-mir-328, hsa-mir-7-2, hsa-mir-449b, hsa-mir-135a-1, hsa-mir-34b,
hsa-mir-19b-1, hsa-mir-150, hsa-mir-302f, hsa-mir-3186, hsa-mir-518c, hsa-mir-371a, hsa-mir-518e, hsa-mir-499b, hsa-mir-124-1, hsa-mir-103b-1, hsa-mir-550b-2, hsa-mir-885, hsa-mir-1915, hsa-mir-708, hsa-mir-431, hsa-mir-7-1, hsa-mir-944, hsa-mir-29b-1, hsa-mir-1229, hsa-mir-616, hsa-mir-510, hsa-mir-1323, hsa-mir-1302-2, hsa-mir-339, hsa-mir-129-2,
hsa-mir-181c, hsa-mir-181a-2, hsa-mir-500a, hsa-mir-1245a, hsa-mir-873, hsa-mir-766, hsa-mir-202, hsa-mir-26b, hsa-mir-323b, hsa-mir-99b, hsa-mir-365b, hsa-let-7a-3, hsa-mir-548c, hsa-mir-1266, hsa-mir-659, hsa-mir-106b, hsa-mir-1285-2, hsa-mir-320d-1, hsa-mir-514a-3, hsa-mir-663b, hsa-mir-491, hsa-mir-505, hsa-mir-521-2, hsa-mir-15a, hsa-mir-18a,
hsa-mir-151b, hsa-mir-518a-1, hsa-mir-522, hsa-mir-454, hsa-mir-302b, hsa-mir-452, hsa-mir-27b, hsa-mir-449c, hsa-mir-758, hsa-mir-1256, hsa-mir-516a-1, hsa-mir-523, hsa-mir-451b, hsa-let-7a-1, hsa-mir-335, hsa-let-7f-2, hsa-mir-1207, hsa-mir-525, hsa-mir-652, hsa-mir-520g, hsa-mir-450b, hsa-mir-143, hsa-mir-575, hsa-mir-513a-2, hsa-mir-411,
hsa-mir-378d-2, hsa-mir-329-1, hsa-mir-140, hsa-mir-451a, hsa-mir-516b-2, hsa-mir-191, hsa-mir-1302-7, hsa-mir-125b-2, hsa-mir-324, hsa-mir-132, hsa-mir-500b, hsa-mir-92b, hsa-mir-103a-2, hsa-mir-518a-2, hsa-mir-1275, hsa-mir-539, hsa-mir-675, hsa-mir-378f, hsa-mir-508, hsa-mir-20b, hsa-mir-515-2, hsa-mir-105-2, hsa-mir-605
